# EW-13

Organism: Homo sapiens
Source: Harmonizome dataset COSMIC Cell Line Gene Mutation Profiles
Set type: cell line
Association: gene-cell line associations by mutation of gene in cell line
Measurement: gene mutation by data aggregation

Genes (359):
ABCC1, ABCC10, ABL2, ACAD9, ACIN1, ACTR1B, ADAMTSL2, ADCY5, ADGRB3, ADGRG6, AFMID, AKNAD1, ALPP, AMZ1, ANGPTL1, ANKRD26, ANKRD52, ANKS1A, ANO2, ANO6, AP1AR, AP3D1, APOB, APOBEC3B, ART1,
ASPM, ATF7, ATG12, ATG2A, BAIAP2L2, BEX1, C3, CACNA1S, CACNA2D2, CALHM3, CALML6, CASP4, CASR, CCDC136, CCDC150, CCDC28A, CCDC33, CCDC63, CCHCR1, CCL7, CDC42BPA, CDH6, CDHR2, CELF2, CELSR3,
CEP290, CEP95, CHFR, CHORDC1, CILK1, CLCNKB, CNKSR3, CNOT3, CNPY4, COL15A1, COL6A2, COPS9, CPA1, CREM, CRPPA, CTU2, CYP7A1, DBF4B, DEFB114, DEGS1, DNAH12, DNAH5, DNAH6, DNAH9, DOCK10,
DOCK6, DOK7, DRC8, DTNA, DYNC2I1, E2F4, EBNA1BP2, EHMT1, EIF4G1, ELK4, ELN, ELOC, EMID1, ENPP5, EPAS1, ERBB4, ESYT1, ETNK1, FAM124A, FAM161A, FAM161B, FAM193A, FAM234A, FAM78A, FANCG,
FAT2, FAT3, FBRS, FBXW9, FCMR, FLII, FLNB, FOLH1, GAGE2B, GASK1B, GCC2, GCM1, GEM, GLYATL2, GON4L, GPR37, GPRIN1, GREB1L, GRIN2A, GSAP, GSDME, GUSB, H2AC21, HEATR6, HLA-DMA,
HSPG2, IBTK, ICE2, IFI16, IFNE, IFRD2, IGSF9B, INPP4A, INTS7, IQCE, IRX1, KAT6A, KATNIP, KBTBD12, KCNT2, KHDRBS1, KIAA1671, KLHL35, KMT2C, KPNA7, KRTAP10-2, KYAT3, L3MBTL2, LAMA2, LAMB1,
LEMD3, LILRA2, LOXHD1, LRP10, LRP2BP, LRRC14B, LRRC32, LRRC56, LRRC7, LRRCC1, LYPLA1, MATN3, MAVS, MCHR2, ME1, MED12, MED16, MKRN2, MORC3, MORC4, MRPL4, MTHFD1L, MTUS1, MUC12, MUC4,
MUC6, MVP, MYO5C, MYO7B, MYO9A, NALCN, NANOGNB, NBPF14, NCOA6, NCOR1, NDRG2, NDST1, NDUFA11, NEB, NELL2, NID2, NKX2-8, NLRP7, NMI, NOL8, NOTCH3, NTRK3, NUAK1, NUTM2F, NUTM2G,
NWD1, OC90, OR10H1, OR2T2, OR2T33, OR51B2, OR52I2, OR5A1, OR9A4, OTOF, OTOG, OTOGL, PARP6, PCDHB5, PCDHGA4, PCDHGB6, PCK2, PCSK1, PCSK5, PDE4DIP, PEX2, PHIP, PIGB, PIGO, PITHD1,
PKD1, PKHD1, PLAC8, PLCL2, PLEC, PLPP7, POFUT2, POLR2A, POLR3E, POMZP3, POTEC, PPP1R10, PRMT8, PRODH, PRP4K, PRRT4, PSG3, PTGR2, PTPN21, PTPRA, PTPRB, PTPRE, PXN, QRICH2, RAI1,
RAPGEF2, RBM23, RCSD1, RELCH, RFC1, RHBDL3, RNF144B, RNF43, RPE65, RPL29, RPS15, RPS2, RTL9, RTTN, RYR1, SAMD9L, SASH1, SAT2, SCYL3, SELENON, SERPINB11, SETDB1, SHMT1, SHTN1, SLC25A13,
SLC25A30, SLC45A4, SLC7A1, SLC9A4, SMOX, SMPD4, SND1, SNRK, SNX7, SPATA6L, SPEG, SPIB, SPMIP8, SPON1, SRSF7, ST7, STAC2, STAG3, STAMBP, STAP1, STK36, SUGP1, SUPT4H1, SVIL, SYNGAP1,
TAS2R16, TBC1D17, TBX1, TCHH, TCOF1, TDRD6, TEAD2, TENT5C, TJP1, TMEM132C, TMEM25, TMEM44, TMPPE, TMPRSS11E, TOR1AIP2, TP53, TPSAB1, TPTE, TRH, TRIM10, TRIM17, TRIM56, TRIM63, TRPM3, TTC21A,
TTLL6, TTLL8, TUBB8, TVP23A, TXNL1, TXNRD3, UBAP2L, UBE2N, UPK3BL1, USF3, USH2A, USP37, VCF2, VRK2, VWA5B1, VWF, WDR43, WNT5B, WSCD2, XYLT2, ZCCHC14, ZIC5, ZKSCAN7, ZNF185, ZNF23,
ZNF44, ZNF519, ZNF680, ZNF683, ZNF763, ZNF773, ZNF862, ZP3, ZSCAN22
